# Chlamydia Pneumoniae Infections

Organism: Homo sapiens
Source: Harmonizome dataset DisGeNET Gene-Disease Associations
Set type: disease
Association: gene-disease associations curated from genetic association studies
Measurement: genetic association by data aggregation from genome-wide association and other genetic association studies

Genes (13):
- APP (amyloid beta precursor protein)
- IL10 (interleukin 10)
- OLR1 (oxidized low density lipoprotein receptor 1)
- PSEN1 (presenilin 1)
- F3 (coagulation factor III, tissue factor)
- CFH (complement factor H)
- RIPK3 (receptor interacting serine/threonine kinase 3)
- IFNG (interferon gamma)
- HSPD1 (heat shock protein family D (Hsp60) member 1)
- BACE1 (beta-secretase 1)
- ISG20 (interferon stimulated exonuclease gene 20)
- CD14 (CD14 molecule)
- IL2RA (interleukin 2 receptor subunit alpha)

Link: https://www.disgenet.org/browser/0/1/0/C1096584
